# MP_DECREASED_CELLULAR_SENSITIVITY_TO_ULTRAVIOLET_IRRADIATION_INDUCED_CELL_DEATH

Organism: Mus musculus
Source: MSigDB 2026.2.Mm, Mammalian Phenotype Ontology

reduced incidence of cell death following exposure to ultraviolet irradiation

Members (12):
- Apex1 (apurinic/apyrimidinic endonuclease 1)
- Cul9 (cullin 9)
- Ercc2 (excision repair cross-complementing rodent repair deficiency, complementation group 2)
- Hipk1 (homeodomain interacting protein kinase 1)
- Hipk2 (homeodomain interacting protein kinase 2)
- Irf3 (interferon regulatory factor 3)
- Jun (Jun proto-oncogene, AP-1 transcription factor subunit)
- Pmaip1 (phorbol-12-myristate-13-acetate-induced protein 1)
- Rchy1 (ring finger and CHY zinc finger domain containing 1)
- Shc1 (src homology 2 domain-containing transforming protein C1)
- Trp53 (transformation related protein 53)
- Xpa (xeroderma pigmentosum, complementation group A)

Exact source: MP:0008411
